# X-linked sideroblastic anemia with ataxia

Organism: Xenopus tropicalis
Source: Alliance of Genome Resources disease annotations
Evidence codes: IEA electronic annotation

A sideroblastic anemia that is characterized by decreased production of hemoglobin and ataxia and has material basis in the mutation in the ABCB7 gene.

Associated genes (1):
- abcb7 (ATP binding cassette subfamily B member 7): implicated via orthology, IEA based on ABCB7 (Hsa), ATM1 (Sce), abtm-1 (Cel); IEA based on ABCB7 (Hsa)

Identifier: DOID:0050554
Synonyms: ABCB7-RELATED CONDITION; Anemia, sideroblastic, spinocerebellar ataxia; ASAT; Pagon Bird Detter syndrome; SCAX6; sex-linked hypochromic sideroblastic anemia
Parent terms: is a X-linked recessive disease; is a sideroblastic anemia; is a Spinocerebellar Ataxias
